# DDX1 K562

Organism: Homo sapiens
Source: ENCODE eCLIP, as collected in the RBP Gene Set Collection v1.0
Content: genes whose RNA carries reproducible eCLIP peaks of the protein in the named cell line

Bound RNAs (313):
EME2, SDF4, ACSF3, BCR, PTMA, CLCN7, REXO1, CHID1, ZNF598, MEX3D, TXNRD2, SIN3A, PCGF3, SNX8, NUDT14, GATD1-DT, ABO, C19orf25, TSPAN4, EHMT1, MELTF, MTA1, MROH1, RALGDS, MMP17,
MIR17HG, EGFL7, ADCK5, LRP8, TOR4A, PKN3, GNA11, TOLLIP, BRD3, KLF16, KDM6B, UVSSA, CXXC5, OAZ1, BHLHE40, GATA2, CHD9, ZC3H3, BBC3, KLHL24, MED16, CBARP, RASGRP2, ZMIZ1, SREBF1,
GP1BB, SHC2, HOXB-AS3, ATP6V0C, LINC01597, NUBP2, TMEM259, MIR23AHG, PNPLA2, DDX5, EXD3, PISD, IER2, BAIAP2, ULK1, SSBP4, BCOR, JAG2, PACS2, AHNAK, KCNH2, ARFRP1, GATD1, AGPAT2, RPL36,
ARL6IP6, ARFGAP1, CEP170B, ADARB1, ARRDC1, RNA5SP216, RPL22, BSG, ATXN7L3-AS1, HIC2, ZNF276, MACROD1, FSCN1, RAI1, PKD1P6-NPIPP1, UBE2J2, OPLAH, MAD1L1, TRABD, MAFK, SLC19A1, TEX22, NOL4L, CEP72, PIM3,
CSNK1D, THUMPD3-AS1, RYR2, ABHD17A, TSPAN32, NECAB3, LINC01667, LRCH4, SET, SDC3, SNAI3-AS1, RREB1, PDXK, TGIF1, HFM1, NACC2, RAB1B, SLC67A1, GAK, CBFA2T3, MIR19B1, TRAF7, MIR3667HG, UBALD1, NFIX,
ZNF316, HTT, TBL3, STMN1, SCAMP4, PKD1P6, CLUH, MLLT1, RRP1, CCDC57, PPARGC1B, ZEB1, GPX4, FBRSL1, PTDSS2, PPIA, UBE2I, EEF1D, TNRC18, PLEC, KCTD15, BRD1, RANBP1, PIP5K1C, ADSS1,
SINHCAF, TCF3, STK11, KLHDC4, SLC27A5, RNH1, RHOF, ARID3A, TMEM18, CTBP1, WDR5, SLCO5A1, CPNE7, RAB40C, CD81, BRF1, TMC6, OSBPL5, MICALL2, SLC45A4, SATB2, SKI, ANKRD11, PLXNA1, SELENOO,
LARP1, BAHCC1, C1QTNF12, ESRRA, SLC12A7, GSE1, PTBP1, ZFPM1, TIMM13, MIR5189, MLXIP, SLC6A8, NOTCH1, CHTF18, PGAP6, LZTS2, NCOR2, YWHAZ, ADAT3, DVL1, MEGF6, ZNF787, PIEZO1, FGFRL1, AP3D1,
TAF4, ACAP3, C1orf159, SEPTIN9, KPNA4, ZFYVE28, CSNK1G2, POLG-DT, HDAC4, SIN3B, USP12, ACTB, GAS6, PTP4A3, RABL6, NUFIP2, AGRN, SCARNA7, HNRNPF, MIR451A, GRAMD4, AKT1, LMF1, CHMP6, RHPN1,
RASA3, SPPL2B, MGAT4B, SACK1H, KCTD5, FAM178B, DAZAP1, MIR92A1, METRNL, ATXN2, MAEA, PPP2R3B, GLI4, PFKL, RNF126, FGFR3, TBCD, SLX9, PID1, PPP6R2, BOP1, PKD1, ZNF536, ZDHHC8, LINC01089,
SUMO3, GCNT1, KDM4B, UNKL, HOXB-AS1, GUSBP18, ZBTB7A, SBNO2, TPTEP1, USP22, DOT1L, TMEM250, LRRC14, PLXNB2, COL18A1, PURA, NFIC, SEMA4C, CHLSN, TSNARE1, FOSL1, SCARB1, FGD5-AS1, GPSM1, STAT5B,
SLC38A10, PPP2R5C, AGAP3, CCNG2, TTYH3, DRD4, MIR3176, TPRN, SLC7A5, CTC1, PHRF1, TNK2, TMEM74B, ARVCF, AGPAT3, ESPN, MIDN, CBX5, QTGAL, CAPN15, CYBRD1, APBA2, RXRA, GATA2-AS1, TNKS,
GNAS, ERF, AHDC1, SEPTIN5, SLC9D1, ASPNAT, DIPK1B, CDC42EP1, SEMA7A, ALDH16A1, IQSEC1, PPP1R12C, FAM182B
